Organism: Mus musculus
Source: Alliance of Genome Resources curated wild-type expression
Aspect: anatomical structure

Genes expressed here (7):
- Ccdc80 (coiled-coil domain containing 80): (TS22, immunohistochemistry) PMID:15325258
- Col6a1 (collagen, type VI, alpha 1): (TS22, immunohistochemistry) PMID:8806434
- Col6a2 (collagen, type VI, alpha 2): (TS22, immunohistochemistry) PMID:8806434
- Col6a3 (collagen, type VI, alpha 3): (TS22, immunohistochemistry) PMID:8806434
- Cxcl12 (C-X-C motif chemokine ligand 12): (TS25, RNA in situ) PMID:22248045; (TS21, RNA in situ) PMID:22248045
- Lpar1 (lysophosphatidic acid receptor 1): (TS27, RNA in situ) PMID:9717712
- Tbx18 (T-box18): (TS22, RNA in situ) PMID:32857879; (TS24, RNA in situ) PMID:32857879

Further genes annotated to more specific terms (186):
Cthrc1, Slc7a1, Nes, Gad2, Drc8, Clcn2, Matn2, Anxa5, Slc23a2, Serpinb1b, Nrg1, Islr, Dag1, Zeb1, Abca9, Ntm, Crispld1, Tnfrsf21, Sned1, Axin2, Tex15, Gbp9, Rab3c, Col18a1, Col3a1,
Notch2, Cmbl, Arhgap11a, Mrc2, Phlda1, H1f10, Cp, Hmgcs2, Msx2, Brme1, Tfpi, Anpep, Smoc1, Cped1, Lhfpl6, Stra6, Lama1, Prcp, Angptl2, Slc2a1, Esrra, Rdh10, Itih5, Osr1, Slc16a9,
Gjb2, Itga11, Emp3, Sema6a, Cxcr2, Anxa7, Zfp36l1, Svil, Efnb1, Thbd, Qki, Pf4, Abhd1, Rgmb, Vtn, Fbln2, Mtss2, Ca13, Sparc, Ackr3, Cpt1a, Slc6a20b, Fat2, Rcsd1, Slc38a2,
Ccn4, Gpx7, Ebf3, Cntf, Sh3pxd2a, Ctf1, Epyc, Exoc3l, Pdgfc, Cldn11, Lyve1, Bcl2l10, Tjp1, Crabp2, Cd82, Nid1, Flot1, S100a10, Unc5b, Fbln1, Neo1, Parm1, Lamb1, Anxa3, Rassf2,
Slc6a9, Unc45a, Lepr, Bmp4, Aldh1a2, Bmp7, Lum, Gad1, Rab13, Eogt, Hmox1, Slc22a8, Grin2b, Col15a1, Angptl4, Sh3tc1, Slc41a1, Jcad, Emx2, Fgfbp1, Adam12, Arl4a, Slco1c1, Tfrc, Arx,
Msx1, Tgfbr3, Atp11a, Slc39a8, Ambp, Kif1c, Thbs4, Mmrn1, A2m, Cx3cr1, Paral1, Foxc1, Cacng4, Col4a5, Vim, Col4a6, Ccn2, Ninj1, Ngfr, Zic1, Natd1, Cfh, Rhoj, Col4a1, Epb41l2,
Pik3ip1, Txnip, Slc7a11, Slc6a13, Best1, Apod, Cxadr, Adamts12, Itgbl1, Foxd1, Dach1, Colec12, Slc1a5, Adhfe1, Foxp2, Tgfb3, Slc22a2, Slc16a1, Bmp2, Serpinf1, Alx4, Cemip, Fmod, Ttyh2, Esyt1,
Ndrg1, Fbxw24, Lamc3, Arhgap29, Fras1, Flot2, Slc3a2, Tgm2, Lif, Slc6a6, Ric8a

Structure: forebrain meninges
Identifier: EMAPA:37543
Parent terms: is a brain meninges
Child terms with annotated genes: diencephalon meninges (141); telencephalon meninges (180); forebrain arachnoid mater (3); forebrain dura mater (4); forebrain pia mater (19)
